Organism: Homo sapiens
Source: Harmonizome dataset CTD Gene-Chemical Interactions
Set type: chemical
Association: gene-chemical associations by manual literature curation
Measurement: association by literature curation

Genes (169):
ACTB, ACTR3, ADK, AKT1, ALDH1A3, ANXA2, ANXA4, ANXA5, APP, APRT, AQP2, AQP3, AQP6, ATF2, ATP1A1, ATP5F1B, ATP5F1D, AVP, BAG1, BAX, BCL2, BDNF, CA2, CALR, CAMK4,
CAMKK2, CASP12, CASP3, CASP7, CASP8, CAT, CDH1, CDKN1A, CDKN1B, CFL1, CKB, COX5A, COX5B, CRYAB, CTNNB1, CTSD, CXCL8, DRD1, DRD2, DYNLRB1, ECH1, EEF1A1, EIF3K, ETFB, EZR,
FAS, FOS, FSHB, FTL, GALM, GANAB, GDNF, GJA1, GOT2, GRIA1, GRIA2, GRIK2, GRIN2A, GRIN2B, GSK3A, GSK3B, GSTM1, GSTP1, HMOX1, HPRT1, HSD11B2, HSD17B10, HSP90B1, HSPA1B, HSPA1L,
HSPA5, HSPA9, IL1B, IL2, IL4, IMPA1, JUN, LHB, LMNA, MAP2K1, MAP3K8, MAPK1, MAPK3, MAPK8, MAPK9, MAPT, MTOR, MYL6, NFE2L2, NFKB1, NME2, NOS1, NOS2, NPY, NR1D1,
NR3C1, NSFL1C, NTF3, OXT, PARP1, PDCD6, PDE4A, PDE4B, PDIA3, PEBP1, PGAM1, PHB1, PLA2G4A, PLS3, POMC, PPIA, PRDX5, PRKCG, PRL, PSMB1, PSMB9, PSMD13, PSMD8, PSME2, PTH,
PTK2B, RAN, REL, RELA, RELN, RET, S100A4, S100A6, SCNN1A, SCNN1B, SCNN1D, SCNN1G, SLC12A1, SLC13A2, SLC17A6, SLC17A7, SLC20A1, SLC20A2, SLC9A1, SLC9A3, SLC9B2, SLIT2, SOD1, SPARCL1, SRC,
SRCIN1, STIP1, TAC1, TH, TJP1, TKT, TMX4, TNF, TP53, TPI1, TPM1, TRPC6, TRPM2, UCK1, UQCRFS1, VEGFA, VPS29, YWHAE, YWHAQ

Gene list: Lithium
An alkali metal atom that has formula Li. (Chemical Entities of Biological Interest Ontology, CHEBI_30145)
Link: http://ctdbase.org/detail.go?type=chem&acc=D008094
